Phenotype: abnormally decreased number of cilium in the floor plate
Species: Xenopus tropicalis
Database: Xenbase phenotype annotations
Description: The presence of a reduced number of cilium in the floor plate.
Identifier: XPO:0131428
Synonyms: Reduced number of cilium in the floor plate

Genes whose perturbation gives this phenotype (1):
- nup205 (nucleoporin 205kDa): morpholino injection PMID:33065118
